# ZNF565 (zinc finger protein 565)

Organism: Homo sapiens
Source: ChEA3, ARCHS4 co-expression library
Content: the 300 genes whose expression follows the factor's most closely across public RNA-seq samples

Co-expressed genes (300):
PLCE1P1, PHB1P5, BMPR1AP1, QDPR, NBPF10, PIK3C2G, ZNF324, MEGF11, SUMO2P7, RAB9AP4, OR8S21P, PCDHGA8, ASB17, CLDND1, FATE1, MYL6BP1, RHOT1P1, GPM6B, U2AF2, WNK3, PBX2, TSPYL3, ANXA1, ATXN7L3, TP53TG3C,
FEZ1, DTNA, EHD3, DDX5, MLLT11, EIF1, SOX30, KIAA1755, GET1, GRM5, TAOK2, NACC1, ZNF555, MINK1, AGGF1P2, HNRNPL, BAG6, WSB1, PSMD10, SOX11, CTSLP4, SZRD1, NTAN1, HNRNPUL1, PRKCSH,
UPF1, H3-3B, GANAB, HDGF, DAZAP1, NELFB, MAP3K13, BTF3L4, CHMP4B, SKP1, PRRC2A, USP28, EPPIN, ANKRD20A10P, NFE2L1, DYNLT1, ZNF627, L3HYPDH, INPPL1, GSTA4, DPYSL2, MYH9, FLII, ATAT1, MTA2,
MOGS, NREP, TUBA1A, KATNBL1, NOP9, CRYZL1, FAM120A, BLTP2, KDM5C, TLN1, PHB1P6, SOX4, APH1A, GNB1, SGCE, CIC, NUCB1, DNM2, KLHL7, RAD23B, ARF3, RAB1B, INTS1, PPP1R9B, GATAD2A,
VSTM4, ISY1-RAB43, ZC3H7B, SLC10A6, EEF2, ASPA, SNRNP70, SCAPER, TLE5, CHRNA7, SUPT3H, PRKACA, SEPTIN9, CENPB, LASP1, TRAV32, ATP6V1G1P7, EIF4G1, AKT1, LLPH, CDC42BPB, MLEC, CARM1, SOX7, SP1,
PPP6R1, PTPA, ZNF713, ARHGDIA, MGAT4B, TMEM108, SBF1, ANXA11, RAB5C, SEPTIN7, HNRNPUL2, CLUH, PRPF19, FXYD6, WDTC1, MAZ, DLST, SCRIB, ZNHIT3, CHRM5, EIF1B, SMG5, STMN1, LAMP1, FBXL19,
ZNF586, ADARB2, ZNF891, RPL12, METTL6, SKIC8, MLLT1, PDCL, NEURL4, GNAI2, DCAF15, PRR12, CACNA1G, ACIN1, TMPRSS11BNL, GPR137C, TMEM259, ZBTB7B, MARCHF6, ANP32A, GPR107, CAPNS1, DLGAP1, TTC3, GARNL3,
SDF4, HIRA, TRAF7, PLCB3, REPIN1, BTBD2, SRRM2, ERGIC1, RAB18, PCNX3, JPT1, GRINA, CSNK1G2, ASIC2, ERF, GTF2IP7, TRGV5P, RBM4B, OGFR, LMNB2, ZNF598, TCF4, FNBP1L, UBTF, MTA1,
CNN3P1, CHD4, RPS6KA4, GRK2, SLC4A2, VARS1, SLC38A10, SERINC1, CYP46A1, TADA1, SMARCD2, IGLVI-56, HNRNPUL2-BSCL2, TMEM63B, KPNB1, DYNC1LI1, RGPD5, YBX1, PKN1, SRR, GCN1, TRIM28, ZNF292, ATN1, DVL1,
SCD5, RAPGEF1, RPL23AP42, ZFP37, USP43, GNB2, CHPF2, IMMP1L, PNPLA6, LRRTM4, MRPS31P4, ARHGEF2, ZNF674, SYBU, GCSHP1, DNAJC5, DYNLL2, SCAF1, CERS2, GIGYF1, MAGEH1, SSBP2, FLNA, RHOT1P2, LRRC49,
OASL, STRN4, ACVR2A, ZNF267, ANXA6, USP19, ZMIZ2, CTDNEP1, LENG8, MVD, P4HB, CD200, EIF3B, RBMS2P1, ACADVL, DNAJB4, TKT, PES1P2, MFN2, ATP1A1, ANKRD52, CEACAM22P, OR52H1, PGAP6, PPP5D1P,
TERB2, DOK5, MAP3K11, SRP9, HDLBP, YWHAQ, SCHIP1, SUPT6H, SF1, ZDHHC5, MAPK1IP1L, SENP3, TPTE2P2, FBRS, CAPN15, RRBP1, ZNF568, CHMP1B, RCC2, PLCG1, NFIA, NLRP8, GRK6, HECW1, CRMP1
